Organism: Homo sapiens
Source: Enrichr library PFOCR Pathways 2023
Set type: genes read from a pathway figure of a published paper
Resource: https://pfocr.wikipathways.org/

Genes (9):
FIS1, MFN2, TFAM, OPA1, MAK, MFN1, MFF, PINK1, ATG5

Set: PMC6985875 F1
Study: PMC6985875
